Gene set: PMC3102695__F5
Species: Homo sapiens
Database: Harmonizome dataset PFOCR Pathway Figure Associations 2023
Description: Ciliary Neurotrophic Factor Induces Genes Associated with Inflammation and Gliosis in the Retina: A Gene Profiling Study of Flow-Sorted, Müller Cells (Pathway Figure Optical Character Recognition, )
Study: PMC3102695
Link: https://pfocr.wikipathways.org/figures/PMC3102695__F5.html
Set type: pathway

Genes (7):
ARHGEF11 CEBPA GFAP KLF2 LETMD1 STAT3 UBTF
